# lymphocyte - Uterus

Organism: Homo sapiens
Source: Enrichr library HuBMAP ASCTplusB augmented 2022
Set type: marker genes of a cell type
Resource: https://hubmapconsortium.github.io/ccf-asct-reporter/

Genes (102):
PCDHGA9 SNRK ZNF471 EMCN DPYSL3 PLXDC2 IRAG1 TLN1 SPTLC3 DGKH IFIT1 TEK ABHD2 ANGPTL1 BOC AFF3 GLIPR1 POLG KLF8 MTSS1 MYLK PDE8A SMOC2 CKB RALGAPA2
KDR ABCA8 LYSMD4 STON1 ZNF844 ELMO1 CPE SYNE1 ATRNL1 POLI FBXW5 LIMD1 CFLAR MAPK10 SCARA3 RNASEL HSPA1A WDR1 POGLUT3 PTPRC CALCRL TRPM7 SMAD1 ZNF696 PCCA
DIXDC1 PSPC1 AHNAK LAMA4 ANKAR CAND2 CAB39L MCC PLEC N4BP2L2 CMYA5 CAVIN1 DMD OGDH LIPA ZNF25 BORCS7 FRY ANXA6 ERCC1 CACHD1 EXT2 LEPR IQSEC1 NPTN
CNTRL ZFAND6 NCAM1 GUCY1A2 CARD8 MSRB3 TRIM4 TIAM1 KALRN RAPGEF5 RP11-252A24.2 HMGB1 PDE10A ACSF2 REPS2 SEMA6A IL16 PLPP1 NKTR HECTD2 LAMB2 VPS13B SETMAR PCMTD2 PHF5A
NSMCE4A CSGALNACT1
